positive regulation of cell proliferation involved in compound eye morphogenesis
Drosophila melanogaster, Gene Ontology annotations

Any process that activates or increases the frequency, rate or extent of cell proliferation involved in compound eye morphogenesis.

Identifier: GO:2000497
Parent terms: is a positive regulation of cell population proliferation; is a regulation of cell proliferation involved in compound eye morphogenesis
Regulates: positively regulates cell proliferation involved in compound eye morphogenesis
Aspect: biological process
Evidence codes: IMP mutant phenotype

Genes annotated directly (3):
- hth (homothorax): involved in, IMP PMID:19762509
- mir-ban (bantam): involved in, IMP PMID:19762509
- tsh (teashirt): involved in, IMP PMID:19762509
